Organism: Homo sapiens
Source: DSigDB
Evidence: PubChem bioassay activity

Targets (10):
- NFE2L2 (NFE2 like bZIP transcription factor 2): Potency 4.1095 uM; Potency 4.6109 uM; Potency 54.4827 uM
- NR3C1 (nuclear receptor subfamily 3 group C member 1): Potency 21.3138 uM
- TDP1 (tyrosyl-DNA phosphodiesterase 1): Potency 18.8375 uM; Potency 23.715 uM
- ABCB1 (ATP binding cassette subfamily B member 1)
- EHMT2 (euchromatic histone lysine methyltransferase 2): Potency 19.9526 uM
- NR1I2 (nuclear receptor subfamily 1 group I member 2): Potency 5.6234 uM
- CFTR (CF transmembrane conductance regulator)
- GSTO1 (glutathione S-transferase omega 1)
- AR (androgen receptor): Ratio Potency (uM) 19.7221 uM; Ratio Potency (uM) 22.1476 uM; Potency 23.9145 uM; Potency 31.2574 uM
- MLLT3 (MLLT3 super elongation complex subunit)

Compound: Rifampicin
